Organism: Candida dubliniensis CD36
Source: Gene Ontology annotations
Aspect: biological process
Evidence codes: IMP mutant phenotype

Genes annotated directly (3):
- CNA1: acts upstream of or within, IMP PMID:21531874
- CNB1 (calcineurin regulatory subunit B): acts upstream of or within, IMP PMID:21531874
- CRZ1 (DNA-binding transcription factor): acts upstream of or within, IMP PMID:21531874

Further genes annotated to more specific terms (13):
PMA1, CD36_16990, CD36_31490, FTR1, AFT2, CCS1, FRP1, SIT1, CD36_21300, AMO1, CD36_25570, CD36_12360, SCO1

GO term: intracellular monoatomic cation homeostasis
A homeostatic process involved in the maintenance of a steady state level of monoatomic cations within a cell. Monatomic cations (also called simple cations) are cations consisting of exactly one atom.
Identifier: GO:0030003
Synonyms: cellular monoatomic cation homeostasis
Parent terms: is a intracellular monoatomic ion homeostasis; is a monoatomic cation homeostasis
Child terms with annotated genes: intracellular calcium ion homeostasis (1); intracellular cobalt ion homeostasis (1); intracellular copper ion homeostasis (3); intracellular iron ion homeostasis (6); intracellular potassium ion homeostasis (1); regulation of intracellular pH (1)
